GO term: positive regulation of T-helper 1 type immune response
Species: Homo sapiens
Database: Gene Ontology annotations
Description: Any process that activates or increases the frequency, rate, or extent of a T-helper 1 type immune response.
Identifier: GO:0002827
Synonyms: up regulation of T-helper 1 type immune response; up-regulation of T-helper 1 type immune response; upregulation of T-helper 1 type immune response
Parent terms: is a positive regulation of adaptive immune response based on somatic recombination of immune receptors built from immunoglobulin superfamily domains; is a regulation of T-helper 1 type immune response
Regulates: positively regulates T-helper 1 type immune response
Child terms with annotated genes: positive regulation of T-helper 1 cell cytokine production (8)
Aspect: biological process
Evidence codes: IBA biological aspect of ancestor; IDA direct assay; IEA electronic annotation; ISS sequence or structural similarity; NAS non-traceable author statement; TAS traceable author statement

Genes annotated directly (8):
- CCR2 (C-C motif chemokine receptor 2): involved in, ISS; IEA
- IL12RB1 (interleukin 12 receptor subunit beta 1): involved in, IDA PMID:15114670; ISS
- PLA2G4A (phospholipase A2 group IVA): involved in, IEA
- IL12B (interleukin 12B): involved in, IDA PMID:15114670; ISS; IEA
- NLRP10 (NLR family pyrin domain containing 10): involved in, ISS; IEA
- IL23A (interleukin 23 subunit alpha): involved in, IDA PMID:15114670; TAS PMID:16751425; NAS PMID:20027291; ISS; 2 more
- SLC11A1 (solute carrier family 11 member 1): involved in, ISS
- IL23R (interleukin 23 receptor): involved in, IDA PMID:15114670; ISS

Further genes annotated to more specific terms (8):
IL1R1, XCL1, IL18, SLAMF1, IL1B, TBX21, IL18R1, ARID5A
